GO term: positive regulation of cytoskeleton organization
Species: Macaca mulatta
Database: Gene Ontology annotations
Description: Any process that activates or increases the frequency, rate or extent of the formation, arrangement of constituent parts, or disassembly of cytoskeletal structures.
Identifier: GO:0051495
Synonyms: positive regulation of cytoskeleton organisation; up regulation of cytoskeleton organization; up-regulation of cytoskeleton organization; upregulation of cytoskeleton organization
Parent terms: is a positive regulation of organelle organization; is a regulation of cytoskeleton organization
Regulates: positively regulates cytoskeleton organization
Child terms with annotated genes: positive regulation of actin filament depolymerization (8); positive regulation of actin filament polymerization (33); positive regulation of intermediate filament depolymerization (1); positive regulation of microtubule polymerization or depolymerization (27); positive regulation of actin filament bundle assembly (47); positive regulation of centriole replication (10); positive regulation of actin nucleation (10); positive regulation of sarcomere organization (4); positive regulation of spindle assembly (5)
Aspect: biological process
Evidence codes: IEA electronic annotation

Genes annotated directly: involved in, IEA (6):
- PLXNA3 (plexin A3)
- FCHSD2 (FCH and double SH3 domains 2)
- EVL (Enah/Vasp-like)
- KATNBL1 (katanin regulatory subunit B1 like 1)
- PFDN2 (prefoldin subunit 2)
- FCHSD1 (FCH and double SH3 domains 1)

Further genes annotated to more specific terms (129):
A0A1D5Q2E8 ABL1 ACTN2 AKAP9 ANKRD53 APOA1 ARF6 ARHGEF10 ARHGEF10L ARHGEF15 ARL2 AURKB BAG4 BAIAP2 BAIAP2L1 BAIAP2L2 BMP10 BRK1 C7H15orf62 CARMIL1 CARMIL2 CCDC15 CCDC88A CCL11 CCL21
CCL26 CCN2 CDC42 CDC42EP1 CDC42EP3 CDC42EP4 CDK5RAP2 CEP120 CEP295 CERS5 CFL2 CKAP5 CLIP1 CPAP CRACD CSF3 CTTN CX3CL1 CYFIP1 DCTN1 DRG1 DYNC1H1 EDN1 EPHA1 F2RL1
FER FERMT2 FES FHOD1 FHOD3 GIT1 GPR65 GPSM2 GSN KATNB1 LIMCH1 LIMK1 LMOD1 LMOD2 LOC720054 MAPK15 MAPRE1 MECP2 MTSS1 MYOC NAT9 NAV3 NCK1 NCK2 NCKAP1
NCKAP1L NDST1 NES NF2 NRP1 NUMA1 NUP62 PAK1 PFN1 PFN2 PFN3 PLEK POC1B PPM1E PPM1F PPP1R35 PRKCE PROX1 PSRC1 PTK2B PYCARD RAPGEF3 RGCC ROCK2 RPS3
SASS6 SCIN SERPINF2 SH3PXD2B SKA1 SLAIN1 SLAIN2 SNX9 SORBS3 SPAG5 SPAST STIL STMN2 SWAP70 SYNPO2 SYNPO2L TESK1 TGFB3 TGFBR1 TOGARAM1 TTN VASP VIL1 VPS4B WASF1
WASF2 WASF3 WHAMM WNT4
